# adenylosuccinase lyase deficiency

Organism: Saccharomyces cerevisiae S288C
Source: Alliance of Genome Resources disease annotations
Evidence codes: IEA electronic annotation

An amino acid metabolic disorder that is characterized by microcephaly, aggressive behavior, cerebellar hypoplasia and seizures, has material basis in autosomal recessive inheritance of mutation in the ADSL gene resulting in adenylosuccinate lyase deficiency.

Associated genes (1):
- ADE13 (adenylosuccinase ADE13): implicated via orthology, IEA based on ADSL (Hsa), adsl-1 (Cel)

Identifier: DOID:0050762
Synonyms: adenylosuccinase deficiency; adenylosuccinate lyase deficiency; ADSLD; ADSL deficiency; succinylpurinemic autism
Parent terms: is a autistic disorder; is a purine-pyrimidine metabolic disorder; is a amino acid metabolic disorder
